microRNA set: GO0042802 identical protein binding
Species: Mus musculus
Database: miEAA, miRWalk GO mature

microRNAs (69):
- mmu-miR-20a-5p
- mmu-miR-16-5p
- mmu-miR-7b-5p
- mmu-mir-483
- mmu-miR-19b-3p
- mmu-miR-136-5p
- mmu-miR-101a-3p
- mmu-miR-19a-3p
- mmu-miR-200c-3p
- mmu-miR-134-5p
- mmu-miR-149-5p
- mmu-miR-124-3p
- mmu-miR-135a-5p
- mmu-miR-190a-5p
- mmu-miR-23b-3p
- mmu-miR-146b-5p
- mmu-miR-301b-3p
- mmu-miR-17-5p
- mmu-miR-125b-5p
- mmu-miR-27b-3p
- mmu-miR-9-5p
- mmu-miR-297a-5p
- mmu-miR-362-5p
- mmu-miR-24-3p
- mmu-miR-29a-3p
- mmu-miR-29b-3p
- mmu-miR-375-3p
- mmu-miR-199a-5p
- mmu-miR-203-3p
- mmu-let-7b-5p
- mmu-miR-503-5p
- mmu-miR-1a-3p
- mmu-miR-146a-5p
- mmu-miR-30e-5p
- mmu-miR-181a-5p
- mmu-miR-429-3p
- mmu-miR-34c-5p
- mmu-miR-200a-3p
- mmu-miR-133a-3p
- mmu-miR-101b-3p
- mmu-miR-451a
- mmu-miR-181a-1-3p
- mmu-miR-425-5p
- mmu-miR-30a-5p
- mmu-miR-298-5p
- mmu-miR-210-3p
- mmu-miR-93-5p
- mmu-miR-324-3p
- mmu-miR-541-5p
- mmu-miR-351-5p
- mmu-miR-92a-3p
- mmu-miR-199a-3p
- mmu-miR-497a-5p
- mmu-miR-155-5p
- mmu-miR-15a-5p
- mmu-miR-34a-5p
- mmu-miR-130a-3p
- mmu-miR-223-3p
- mmu-miR-195a-5p
- mmu-miR-758-3p
- mmu-miR-221-3p
- mmu-miR-200b-3p
- mmu-miR-122-5p
- mmu-miR-340-5p
- mmu-miR-449a-5p
- mmu-miR-18a-5p
- mmu-miR-709
- mmu-miR-34b-5p
- mmu-miR-26a-5p
